Organism: Homo sapiens
Source: Probes & Drugs

Targets (4):
- GABRA1 (gamma-aminobutyric acid type A receptor subunit alpha1): cellular pActivity 6.61
- GABRA2 (gamma-aminobutyric acid type A receptor subunit alpha2): cellular pActivity 6.16
- GABRB2 (gamma-aminobutyric acid type A receptor subunit beta2): cellular pActivity 6.61
- GABRG2 (gamma-aminobutyric acid type A receptor subunit gamma2): cellular pActivity 6.61

Compound: PD091748
